Stomach_Hofsli05_101genes
Homo sapiens, GeneSigDB

SUPPLEMENTAL TABLE II: GENES SIGNIFICANTLY1 REGULATED BY HGF 1Significantly (p £ 0.05) differentially expressed genes with a microarray ratio < 0.8 or > 1.25. - 2GeneBank accession number. – 3Microarray ratio (treated/untreated cells). – 4Number of observations of each gene (one measured spot = one observation; since each probe was printed twice on each array  one hybridization may give two observations for each gene). The data are based on samples from two biological experiments which both were hybridized twice. 

Tissue: Stomach
Study organism: Human
Platform: Custom cDNA Array
Source paper: PMID 15846300, SuppTable21

Genes (98):
- ACADVL (acyl-CoA dehydrogenase very long chain)
- ACTG2 (actin gamma 2, smooth muscle)
- ACTL6A (actin like 6A)
- ACTN3 (actinin alpha 3)
- ADA (adenosine deaminase)
- ALAS1 (5'-aminolevulinate synthase 1)
- ANXA11 (annexin A11)
- ANXA4 (annexin A4)
- ATF4 (activating transcription factor 4)
- ATP6V0A2 (ATPase H+ transporting V0 subunit a2)
- AURKB (aurora kinase B)
- BAK1 (BCL2 antagonist/killer 1)
- BCKDHA (branched chain keto acid dehydrogenase E1 subunit alpha)
- BDNF (brain derived neurotrophic factor)
- CAMP (cathelicidin antimicrobial peptide)
- CCL16 (C-C motif chemokine ligand 16)
- CCNI (cyclin I)
- CCR1 (C-C motif chemokine receptor 1)
- CD163 (CD163 molecule)
- CD164 (CD164 molecule)
- CD58 (CD58 molecule)
- CDC6 (cell division cycle 6)
- CDH11 (cadherin 11)
- CEBPD (CCAAT enhancer binding protein delta)
- COL1A2 (collagen type I alpha 2 chain)
- COL4A5 (collagen type IV alpha 5 chain)
- CX3CR1 (C-X3-C motif chemokine receptor 1)
- CXCL9 (C-X-C motif chemokine ligand 9)
- CYP2C8 (cytochrome P450 family 2 subfamily C member 8)
- DPYD (dihydropyrimidine dehydrogenase)
- DSP (desmoplakin)
- EIF2S2 (eukaryotic translation initiation factor 2 subunit beta)
- ELK4 (ETS transcription factor ELK4)
- ENOSF1 (enolase superfamily member 1)
- EPS15 (epidermal growth factor receptor pathway substrate 15)
- FCGR2A (Fc gamma receptor IIa)
- FHL1 (four and a half LIM domains 1)
- FXN (frataxin)
- GEM (GTP binding protein overexpressed in skeletal muscle)
- GNRH1 (gonadotropin releasing hormone 1)
- GSK3B (glycogen synthase kinase 3 beta)
- GSTM5 (glutathione S-transferase mu 5)
- GSTT1 (glutathione S-transferase theta 1)
- GTF2B (general transcription factor IIB)
- GTF2F1 (general transcription factor IIF subunit 1)
- HCLS1 (hematopoietic cell-specific Lyn substrate 1)
- HLA-C (major histocompatibility complex, class I, C)
- HMOX1 (heme oxygenase 1)
- IGF2R (insulin like growth factor 2 receptor)
- IL2RB (interleukin 2 receptor subunit beta)
- INPP5A (inositol polyphosphate-5-phosphatase A)
- ITGAV (integrin subunit alpha V)
- JUND (JunD proto-oncogene, AP-1 transcription factor subunit)
- LAMA5 (laminin subunit alpha 5)
- LGALS3BP (galectin 3 binding protein)
- LMO2 (LIM domain only 2)
- MAP1B (microtubule associated protein 1B)
- MAPK4 (mitogen-activated protein kinase 4)
- MAT2A (methionine adenosyltransferase 2A)
- MCM3 (minichromosome maintenance complex component 3)
- MDH1 (malate dehydrogenase 1)
- MEIS2 (Meis homeobox 2)
- MGST1 (microsomal glutathione S-transferase 1)
- MLF2 (myeloid leukemia factor 2)
- MRPS21 (mitochondrial ribosomal protein S21)
- MYO5B (myosin VB)
- NCOA3 (nuclear receptor coactivator 3)
- NFATC1 (nuclear factor of activated T cells 1)
- NFE2L1 (NFE2 like bZIP transcription factor 1)
- NID2 (nidogen 2)
- PCDH1 (protocadherin 1)
- PDGFRA (platelet derived growth factor receptor alpha)
- PFKM (phosphofructokinase, muscle)
- PIM1 (Pim-1 proto-oncogene, serine/threonine kinase)
- PLEKHO1 (pleckstrin homology domain containing O1)
- PNP (purine nucleoside phosphorylase)
- PPIG (peptidylprolyl isomerase G)
- PPP1R12B (protein phosphatase 1 regulatory subunit 12B)
- RAB18 (RAB18, member RAS oncogene family)
- RB1CC1 (RB1 inducible coiled-coil 1)
- RPSA (ribosomal protein SA)
- SDC4 (syndecan 4)
- SIAH2 (siah E3 ubiquitin protein ligase 2)
- SMG1 (SMG1 nonsense mediated mRNA decay associated PI3K related kinase)
- SNRPB (small nuclear ribonucleoprotein polypeptides B and B1)
- SOCS2 (suppressor of cytokine signaling 2)
- SPOP (speckle type BTB/POZ protein)
- SYPL1 (synaptophysin like 1)
- TIMP3 (TIMP metallopeptidase inhibitor 3)
- TNFRSF11B (TNF receptor superfamily member 11b)
- TOB1 (transducer of ERBB2, 1)
- TRAF6 (TNF receptor associated factor 6)
- TSC22D1 (TSC22 domain family member 1)
- UBE2E1 (ubiquitin conjugating enzyme E2 E1)
- UVRAG (UV radiation resistance associated)
- WT1 (WT1 transcription factor)
- YBX3 (Y-box binding protein 3)
- ZNF593 (zinc finger protein 593)
